Organism: Gallus gallus
Source: Gene Ontology annotations
Aspect: biological process
Evidence codes: IBA biological aspect of ancestor; IEA electronic annotation

Genes annotated directly (2):
- TRNT1 (tRNA nucleotidyl transferase 1): involved in, IBA; IEA
- TRMT10C (tRNA methyltransferase 10C, mitochondrial RNase P subunit): involved in, IEA

GO term: tRNA 3'-terminal CCA addition
Post-transcriptional addition of the terminal 3' CCA sequence to a tRNA which does not encode this sequence within the primary transcript. CCA addition proceeds by the sequential addition of CTP, CTP, and then ATP to the 3' end of the tRNA, yielding a diphosphate with each nucleotide addition.
Identifier: GO:0001680
Parent terms: is a tRNA 3'-end processing
